perinucleolar compartment
Macaca mulatta, Gene Ontology annotations

The perinucleolar compartment (PNC) is a subnuclear structure associated with, but structurally distinct from, the nucleolus. The PNC contains large amounts of the heterogeneous nuclear ribonucleoprotein complex (hnRNP) called hnRNP 1 (PTB). Many RNA binding proteins as well as RNA polymerase III transcripts are highly enriched in this compartment. PTB and pol III transcripts are required for the integrity of the PNC.

Identifier: GO:0097356
Synonyms: perinucleolar region
Parent terms: is a cellular anatomical structure; part of nuclear lumen
Aspect: cellular component
Evidence codes: IEA electronic annotation

Genes annotated directly (2):
- SORL1 (sortilin related receptor 1): located in, IEA
- ZDHHC19 (zinc finger DHHC-type palmitoyltransferase 19): located in, IEA
